microRNA set: 13-lipoxin reductase activity (GO:0036185)
Species: Homo sapiens
Database: miEAA, GO Annotations indirect mature

microRNAs (1):
hsa-miR-522-3p
